Phenotype: abnormal meiotic cell cycle
Species: Drosophila melanogaster
Database: FlyBase phenotype annotations (phenotypic class, or the anatomical structure affected)
Description: Phenotype that is any abnormality in meiotic cell cycle (GO:0051321). 'meiotic cell cycle' is defined as: 'Progression through the phases of the meiotic cell cycle, in which canonically a cell replicates to produce four offspring with half the chromosomal content of the progenitor cell via two nuclear divisions.'
Identifier: FBcv:0000431
Synonyms: meiotic cell cycle defective
Parent terms: is a abnormal cell cycle
Aspect: phenotypic class

Genes whose perturbation gives this phenotype (287):
- alphaTub67C: αTub67C<3> (dominant, oogenesis) PMID:8524868; αTub67C<1> (dominant) PMID:10601329; αTub67C<2> (dominant) PMID:10601329; 5 more
- aly (always early): aly<1> (recessive, heat sensitive) PMID:8620860; aly<4> (recessive) PMID:8620860; aly<5> (recessive) PMID:8620860; 4 more
- ana2: ana2<Ubi.N.GFP> PMID:20123993
- asl: asl<1> (recessive)
- asp: asp<1> (recessive) PMID:3924413; asp<1> (recessive) PMID:2112454; asp<DD4> (female) PMID:11870210; 2 more
- asun (asunder): asun<f02815> PMID:22764052
- aurB: aurB<1689> (oogenesis, oogenesis) PMID:22865736
- aust: aust<1> (male) PMID:18268101
- Axs: Axs<r2> (recessive) PMID:8349113; Axs<r3> (recessive) PMID:8349113; Axs<D> (female) PMID:11260265; 1 more
- ball (ballchen): ball<trip> PMID:16301329
- bel: bel<neo30> PMID:15572142
- betaTub85D: βTub85D<432> PMID:7705629; βTub85D<Drv2> (male) PMID:7705629; βTub85D<Drv1> (male) PMID:7705629; 1 more
- bgcn (benign gonial cell neoplasm): bgcn<QS2> PMID:16616121
- bif: bif<Scim> (dominant) PMID:11290718
- bns: bns<Z3021> (male, recessive) PMID:15004238
- bob: bob<1> PMID:8244010
- bol (boule): bol<1> PMID:8244010; bol<1> PMID:8657280; bol<unspecified> (male) PMID:12499397; 2 more
- bond: bond<Z0165> (male, recessive) PMID:15004238; bond<Z5274> (male, recessive) PMID:15004238
- brun: brun<Z0704> (male, recessive) PMID:15004238; brun<Z3358> (male, recessive) PMID:15004238
- BubR1: BubR1<unspecified> (recessive) PMID:10402457
- c(2)M (crossover suppressor on 2 of Manheim): c(2)M<EP2115> PMID:12593793; c(2)M<Z3780> PMID:12593793; c(2)M<Z0810> PMID:15467361; 3 more
- c(3)G: c(3)G<ccΔ2> (female) PMID:31570610; c(3)G<ccΔ1> (female) PMID:31570610; c(3)G<68> (female) PMID:30615609; 3 more
- cal1: cal1<2k32> (semidominant) PMID:24248385
- can: can<9> (recessive) PMID:8620860; can<10> (recessive) PMID:8620860; can<2> (recessive) PMID:8620860; 8 more
- CanB2: CanB2<EP774> (germline clone) PMID:20561515
- Cap-D3: Cap-D3<EY00456> PMID:18927632
- Cap-H2: Cap-H2<Z3-0019> PMID:18927632
- Cenp-C: Cenp-C<IR35> (semidominant) PMID:24248385
- CG1690: lut<1> (spermatogenesis) PMID:37882771
- chec (che caos): chec<1> (male)
- cia: cia<Z2269> (male, recessive) PMID:15004238; cia<Z4674> (male, recessive) PMID:15004238
- Cks30A: Cks30A<RA74> (female limited) PMID:16033797; Cks30A<KO> PMID:16033797; Cks30A<KO> (female) PMID:17251266; 1 more
- cnn: cnn<Scim> (dominant) PMID:11290718
- cona: cona<A12> (female) PMID:30615609
- corolla: corolla<1> PMID:24913682; corolla<129> (female) PMID:23173088; corolla<166> (female) PMID:23173088; 2 more
- cort (cortex): cort<RH65> PMID:8832393; cort<QW55> PMID:8832393
- crl: crl<P4> (male, recessive) PMID:10880487
- CycB: CycB<2g> (semidominant)
- CycE: CycE<P7> PMID:10353897; CycE<P2> PMID:10353897
- dbf: dbf<1> PMID:8244010
- Det: Det<Z2775> (heat sensitive) PMID:21865602; Det<Z2775> (male, recessive) PMID:15004238
- dia: dia<Z4053> (male, recessive) PMID:15004238; dia<Z5930> (male, recessive) PMID:15004238
- east: east<hop-7> (dominant, female) PMID:12665554; east<hop-5> (dominant, female) PMID:12665554; east<hop-4> (dominant, female) PMID:12665554; 2 more
- eff: eff<mei68>; eff<tre2> (recessive) PMID:9106658; eff<tre1> (recessive) PMID:9106658; 1 more
- egl: egl<5> (oogenesis, oogenesis) PMID:7835153; egl<2> (oogenesis, oogenesis) PMID:7835153; egl<1> (oogenesis, oogenesis) PMID:7835153; 1 more
- eIF4E1: eIF4E1<Scim-a> (dominant) PMID:11290718; eIF4E1<Scim-b> (dominant) PMID:11290718
- eq: eq<1> (male)
- Ercc1: Ercc1<X> PMID:20711363
- Exo84: Exo84<Z4840> (male, recessive) PMID:15004238
- f36: f36<1>; f36<1> (recessive) PMID:9267182
- f4: f4<1> (recessive) PMID:9267182; f4<1>
- f7: f7<1> (recessive) PMID:9267182; f7<1>
- fbl (fumble): fbl<1> (recessive) PMID:11238410
- fermata: fermata<Z5477> (male, recessive) PMID:15004238
- ff12: ff12<ff12> (male)
- ff14: ff14<ff14> (male)
- ff18: ff18<ff18> (male)
- ff19: ff19<ff19> (male)
- ff20: ff20<ff20> (male)
- ff25: ff25<ff25> (male)
- ff27: ff27<ff27> (male)
- ff28: ff28<ff28> (male)
- ff3: ff3<ff3> (male)
- ff4: ff4<ff4> (male)
- ff6: ff6<ff6> (male); ff6<ff6> PMID:11785288
- Fim (Fimbrin): Fim<Scim> (dominant) PMID:11290718
- fir: fir<unspecified>
- Fs(3)Zer: Fs(3)Zer<2> PMID:2499514
- fsco: fsco<Z1376> (male, recessive) PMID:15004238
- fwd: fwd<Z0453> (male, recessive) PMID:15004238
- fws: fws<Z0161> (male, recessive) PMID:15004238; fws<Z1201> (male, recessive) PMID:15004238
- gammaTub37C: γTub37C<P162L> PMID:21852952
- ghi: ghi<Z0287> (male, recessive) PMID:15004238; ghi<Z1497> (male, recessive) PMID:15004238
- Gli: Gli<Scim> (dominant) PMID:11290718
- gnu: gnu<305> PMID:28555567
- grau: grau<QQ36> PMID:8832393; grau<RG1> PMID:8832393; grau<RM61> PMID:8832393; 3 more
- Grip128: Grip128<326> (female) PMID:16971473; Grip128<352> (male) PMID:16971473
- Grip75: Grip75<175> (female) PMID:16971473; Grip75<175> (male) PMID:16971473
- Grip84 (Gamma-tubulin ring protein 84): Grip84<PG36> PMID:16236791
- Grip91: Grip91<S> (male limited) PMID:12571290; Grip91<3> (male limited) PMID:12571290
- hay: hay<nc2rv6> (male, recessive) PMID:2111265; hay<nc2rv4> (male, recessive) PMID:2111265; hay<nc2rv5> (male, recessive) PMID:2111265; 6 more
- HBS1: HBS1<1> (adult stage, male) PMID:30824860
- hdm: hdm<g7>
- His4:CG31611: His4<Scim> (dominant) PMID:11290718
- Hr39: Hr39<Scim> (dominant) PMID:11290718
- Incenp: Incenp<EP2340> PMID:16507586; Incenp<QA26> (oogenesis, oogenesis) PMID:22865736
- Ipo9: Ipo9<KO> (spermatogenesis) PMID:33632744; Ipo9<KO> (oogenesis stage S14) PMID:33632744
- JIL-1: JIL-1<Scim> (dominant) PMID:11290718
- jumu: jumu<Scim31> (dominant) PMID:11290718
- Klp10A: Klp10A<NT.GFP(S65T)> PMID:18250200
- Klp3A: Klp3A<mei-352> PMID:15965253; Klp3A<mei-352> (recessive) PMID:4625747
- Klp67A: Klp67A<S042705> (male) PMID:15252134; Klp67A<EP3516> (male) PMID:15252134
- KrT95D: Pacs<Z1610> (male, recessive) PMID:15004238
- LanA: LanA<Scim> (dominant) PMID:11290718
- larp: larp<mtr-null> PMID:19631203; larp<S003108> PMID:19631203
- lds: lds<Hor-D> PMID:7789762
- lup-4: lup-4<HA10> (male) PMID:18405358
- mamo: mamo<SVA53> (female) PMID:17600690
- Marf1: Marf1<KO321> (recessive) PMID:32243476
- Mcm10: Mcm10<Scim19> (dominant) PMID:11290718
- Mcm5: Mcm5<A7> PMID:17565942
- mei(1)g13: mei(1)g13<g13> (female) PMID:8224856
- mei(2)yh149: mei(2)yh149<1> (male, recessive) PMID:15126399
- mei(2)yh15: mei(2)yh15<1> (male, recessive) PMID:15126399
- mei(2)yh217: mei(2)yh217<1> (male, recessive) PMID:15126399
- mei(2)yh92: mei(2)yh92<1>; mei(2)yh92<1> (male, recessive) PMID:15126399
- mei(2)yoh7134: mei(2)yoh7134<1> (male, recessive) PMID:15126399
- mei(3)M19: mei(3)M19<1> (male, recessive) PMID:15126399
- mei(3)M20 (mei(3)M20): mei(3)M20<1> (male, recessive) PMID:15126399
- mei-1029 (meiotic 1029): mei-1029<1> (recessive) PMID:6420228
- mei-105: mei-105<1> (female) PMID:23173088
- mei-114: mei-114<1> (female) PMID:23173088
- mei-1223: mei-1223<m144> (male) PMID:8224856
- mei-175: mei-175<1> (female) PMID:23173088
- mei-1946: mei-1946<1> (recessive) PMID:6420228
- mei-1966: mei-1966<1> (recessive) PMID:6420228
- mei-217: mei-217<g10> (recessive) PMID:10747066; mei-217<r1> (recessive) PMID:10747066; mei-217<1330> (female) PMID:23173088
- mei-218: mei-218<hfnd> PMID:8878687; mei-218<1> PMID:8455723; mei-218<6-7> PMID:12062057; 11 more
- mei-2185: mei-2185<1> (recessive) PMID:6420228
- mei-2199: mei-2199<1> (recessive) PMID:6420228
- mei-2220 (meiotic 2220): mei-2220<1> (recessive) PMID:6420228
- mei-2245: mei-2245<1> (recessive) PMID:6420228
- mei-2439: mei-2439<1> (recessive) PMID:6420228
- mei-2593: mei-2593<1> (recessive) PMID:6420228
- mei-2606: mei-2606<1> (recessive) PMID:6420228
- mei-41: mei-41<A1> PMID:189178; mei-41<29D> (oogenesis, oogenesis) PMID:12807779
- mei-86: mei-86<1> (female) PMID:23173088
- mei-889: mei-889<1> (female) PMID:23173088
- mei-9 (meiotic 9): mei-9<A2> PMID:12504024; mei-9<a> PMID:17339219; mei-9<b> PMID:8455723; 4 more
- mei-B: mei-B<1> (female)
- mei-G17: mei-G17<1> (male, recessive) PMID:4376098
- mei-G87: mei-G87<1> (recessive) PMID:4376098; mei-G87<1> (recessive) PMID:6427063
- mei-O81: mei-O81<1> (male, recessive) PMID:5728740
- mei-P14: mei-P14<P14> PMID:10353897
- mei-P15: mei-P15<P15> (dominant) PMID:10353897
- mei-P22: mei-P22<103> (female) PMID:30615609; mei-P22<206> PMID:12242237; mei-P22<205> PMID:12242237; 5 more
- mei-P23: mei-P23<P23> PMID:10353897
- mei-P26 (meiotic P26): mei-P26<1>; mei-P26<1> (semidominant) PMID:10353897
- mei-P37: mei-P37<P37> PMID:10353897
- mei-P38: mei-P38<P38> PMID:10353897
- mei-P44: mei-P44<P44> PMID:10353897
- mei-P8 (mei-P8): mei-P8<P8> PMID:10353897
- mei-S282: mei-S282<1> (female, recessive) PMID:5728740; mei-S282<1> (female)
- mei-S332: mei-S332<8> PMID:15621529; mei-S332<1> (recessive) PMID:1582560; mei-S332<3> (recessive) PMID:1582560; 14 more
- mei-S51: mei-S51<1> (female) PMID:5728740
- mei-S8: mei-S8<1> (male, recessive) PMID:5728740
- mei-S82: mei-S82<1> (female) PMID:5728740
- mei-T3: mei-T3<1> (female, recessive) PMID:5728740
- mei-W68: mei-W68<Z5636> PMID:15467361; mei-W68<1> PMID:9452390; mei-W68<1> PMID:15467361; 7 more
- Mer: Mer<3> PMID:18186933
- mip40 (Myb-interacting protein 40): mip40<EY16520> (male, recessive) PMID:17403774
- mmei-1: mmei-1<1>; mmei-1<1> (recessive) PMID:9267182
- mod(mdg4): mod(mdg4)<Z3-5578> PMID:21900273; mod(mdg4)<Z3-5578> PMID:16286005; mod(mdg4)<Z3-3298> PMID:16286005; 2 more
- Mps1: Mps1<ald-1> (female) PMID:15823541; Mps1<GS13084> (female) PMID:15823541; Mps1<C3> PMID:17630834; 2 more
- ms(1)202: ms(1)202<1> PMID:413701
- ms(1)244: ms(1)244<1> PMID:413701
- ms(1)294: ms(1)294<1> PMID:413701
- ms(1)413: ms(1)413<1> (male) PMID:407115; ms(1)413<2> (male) PMID:407115; ms(1)413<3> (male) PMID:407115
- ms(1)516: ms(1)516<1> PMID:413701; ms(1)516<1> (male, recessive) PMID:407115
- ms(1)RA40 (male sterile (1) RA40): ms(1)RA40<1> PMID:413701
- ms(1)RD15: ms(1)RD15<1> PMID:413701; ms(1)RD15<1> PMID:407115
- ms(1)RD7: ms(1)RD7<1> PMID:413701; ms(1)RD7<1> PMID:407115
- ms(3)Z2203: ms(3)Z2203<Z2203> (male) PMID:18405358
- ms59I-26A: ms59I-26A<P>
- msd1: msd1<ex51> PMID:19684111
- msi: msi<1> PMID:16717192
- mtrm: mtrm<126> (dominant) PMID:18052611; mtrm<exc13> (dominant) PMID:18052611; mtrm<126> (dominant); 2 more
- mtsh: mtsh<Z2-2620> PMID:20491580; mtsh<Z2-3484> PMID:20491580
- mus102: mus102<A1> PMID:189178
- mus204: mus204<A1>
- mus215: mus215<ZII-2059> (female) PMID:15166149
- mus304: mus304<D1> (recessive) PMID:10733527; mus304<D3> (recessive) PMID:10733527
- mus312: mus312<Z1973> PMID:12504024; mus312<D1> PMID:12504024
- mwr: mwr<a> (recessive) PMID:8978058; mwr<2> (recessive) PMID:8978058
- Myt1: Myt1<1> (recessive) PMID:27170181
- nanos: nanos<Scim> (dominant) PMID:11290718
- ncd: ncd<7> (recessive) PMID:1691829; ncd<7> (recessive) PMID:2479546; ncd<unspecified> (oogenesis, oogenesis) PMID:22865736; 19 more
- nesd: nesd<EY08338> PMID:21187330
- nod: nod<unspecified> (recessive) PMID:8689681; nod<DR3> (dominant) PMID:8159164; nod<2> (recessive) PMID:2111262; 11 more
- oaf: oaf<Scim-b> (dominant) PMID:11290718; oaf<Scim-a> (dominant) PMID:11290718
- okr: okr<782> PMID:15467361; okr<782> PMID:12799415
- orb2: orb2<36> (male) PMID:23209437
- ord: ord<5> PMID:8794856; ord<ys91> (male) PMID:15126399; ord<10> PMID:9832524; 6 more
- p53: p53<E8> (spermatogenesis) PMID:28945745
- pAbp: pAbp<5-SZ-4029> PMID:19631203; pAbp<EP310> PMID:19631203; pAbp<duo>
- pal: pal<1> (male, recessive)
- pav: pav<Scim> (dominant) PMID:11290718
- pbl: pbl<Z4836> (male, recessive) PMID:15004238
- pelo: pelo<1> PMID:8244010; pelo<1> (recessive) PMID:7588080; pelo<3> (recessive) PMID:7588080; 1 more
- Pex1: Pex1<s4868> PMID:19933170
- Pex10: Pex10<7> PMID:19933170; Pex10<10> PMID:19933170
- Pex12: Pex12<f01300> PMID:19933170
- Pex13: Pex13<KG04339> PMID:19933170
- Pex2 (Peroxin 2): Pex2<HP35039> PMID:19933170
- poe (purity of essence): poe<P21> PMID:10353897
- polo: polo<1> (female, recessive) PMID:10954431; polo<GFP> (oogenesis, oogenesis) PMID:16971474
- Rab1: Rab1<Z4144> (male, recessive) PMID:15004238
- Rab11: Rab11<93Bi> (male) PMID:19934220; Rab11<93Bi> (male) PMID:17914057
- Rab5: Rab5<Scim> (dominant) PMID:11290718
- Rae1: Rae1<Z5584> PMID:23788425
- RanGAP: RanGAP<Sd>; RanGAP<Sd.tPa.5> (dominant) PMID:8056311; RanGAP<Sd.tPa> (dominant) PMID:8056311
- RasGAP1: RasGAP1<Scim-b> (dominant) PMID:11290718; RasGAP1<Scim-a> (dominant) PMID:11290718
- Rbp4 (RNA-binding protein 4): Rbp4<LL06910> (spermatogenesis) PMID:37882771
- rdx: rdx<P19> PMID:10353897
- rec: rec<1> (female) PMID:14676427
- RfC4 (Replication factor C subunit 4): RfC4<Scim> (dominant) PMID:11290718
- rux: rux<9> PMID:8020092
- sa: sa<1> (recessive) PMID:8620860; sa<2> (recessive) PMID:8620860
- SA2: SA2<Z3-0317> PMID:16286005; SA2<Z3-2138> PMID:16286005
- SAK: SAK<c06612> PMID:18196975
- sau: sau<Z2217> (male, recessive) PMID:15004238
- sbr: sbr<10> (semidominant) PMID:11517758; sbr<10> (semidominant) PMID:12722633
- sca (scabrous): sca<Scim-b> (dominant) PMID:11290718; sca<Scim-a> (dominant) PMID:11290718
- Scim10: Scim10<1> (dominant) PMID:11290718
- Scim11: Scim11<1> (dominant) PMID:11290718
- Scim12: Scim12<8> (dominant) PMID:11290718; Scim12<5> (dominant) PMID:11290718; Scim12<7> (dominant) PMID:11290718; 4 more
- Scim13: Scim13<1> (dominant) PMID:11290718; Scim13<2> (dominant) PMID:11290718
- Scim14: Scim14<1> (dominant) PMID:11290718; Scim14<2> (dominant) PMID:11290718
- Scim15: Scim15<1> (dominant) PMID:11290718; Scim15<2> (dominant) PMID:11290718
- Scim16: Scim16<1> (dominant) PMID:11290718
- Scim17: Scim17<1> (dominant) PMID:11290718
- Scim18: Scim18<1> (dominant) PMID:11290718
- Scim20: Scim20<1> (dominant) PMID:11290718
- Scim21: Scim21<1> (dominant) PMID:11290718
- Scim22: Scim22<1> (dominant) PMID:11290718
- Scim23: Scim23<1> (dominant) PMID:11290718
- Scim24: Scim24<1> (dominant) PMID:11290718
- Scim25: Scim25<1> (dominant) PMID:11290718
- Scim26: Scim26<1> (dominant) PMID:11290718
- Scim27: Scim27<1> (dominant) PMID:11290718
- Scim28: Scim28<1> (dominant) PMID:11290718
- Scim29: Scim29<1> (dominant) PMID:11290718
- Scim30: Scim30<1> (dominant) PMID:11290718
- Scim32: Scim32<2> (dominant) PMID:11290718; Scim32<1> (dominant) PMID:11290718
- Scim33: Scim33<1> (dominant) PMID:11290718
- Scim34: Scim34<1> (dominant) PMID:11290718
- Scim35: Scim35<1> (dominant) PMID:11290718
- Scim36: Scim36<1> (dominant) PMID:11290718
- Scim37: Scim37<1> (dominant) PMID:11290718
- Scim4: Scim4<1> (dominant) PMID:11290718
- Scim5: Scim5<1> (dominant) PMID:11290718
- Scim6: Scim6<1> (dominant) PMID:11290718
- Scim7: Scim7<1> (dominant) PMID:11290718
- Scim8: Scim8<2> (dominant) PMID:11290718; Scim8<1> (dominant) PMID:11290718
- Scim9: Scim9<1> (dominant) PMID:11290718
- Sec8: Sec8<Z1010> (male, recessive) PMID:15004238
- sgg: sgg<1> (germline clone) PMID:22421435; sgg<32> (germline clone) PMID:22421435
- sgo: sgo<Z0742> (male, recessive) PMID:15004238
- shk: shk<07735> PMID:8244010
- shrb: shrb<GFP.KI> (oogenesis, oogenesis) PMID:37226981
- sina: sina<A4> (adult stage) PMID:31107865
- SMC5: SMC5<P7E8> (female, temperature conditional) PMID:27288507
- SMC6 (Structural maintenance of chromosomes 6): SMC6<Δ35> (female, temperature conditional) PMID:27288507
- Spc25: Spc25<mitch-1> (male) PMID:17895365
- spn-B: spn-B<BU> PMID:15467361
- spn-D: spn-D<2> PMID:15467361
- spn-E: spn-E<2> PMID:11513298; spn-E<1> PMID:11513298; spn-E<hls-03987> PMID:11513298
- sra: sra<KO> (female) PMID:16860743
- ssep: ssep<Z2-4635> (spermatogenesis) PMID:41100682
- ssp2: ssp2<Δ19> PMID:26668329; ssp2<ΔB> PMID:26668329
- ssp3: ssp3<M3> (spermatogenesis) PMID:32527956; ssp3<M1> (spermatogenesis) PMID:32527956
- Su(Ste):CR41533: Su(Ste)<unspecified> (male) PMID:16219792
- Su(var)2-10: Su(var)2-10<1> (dominant) PMID:11390354; Su(var)2-10<2> (dominant) PMID:11390354; Su(var)2-10<+t15> (dominant) PMID:11390354
- sub: sub<72> (recessive) PMID:11973304; sub<202> (recessive) PMID:11973304; sub<218> (recessive) PMID:11973304; 8 more
- sunn: sunn<Z3-5839> PMID:25194162
- Syx13: Syx13<ff16> PMID:11732848
- tef: tef<Z5549> (male, recessive) PMID:11139508; tef<Z5864> (male, recessive) PMID:11139508; tef<Z5549> (male, recessive) PMID:15126399; 3 more
- tomb: tomb<GS12862> (male) PMID:17360778
- Top2 (Topoisomerase 2): Top2<suo1> (spermatogenesis) PMID:12654903
- topi: topi<Z3-2139> (male) PMID:15084455; topi<Z3-0707> (male) PMID:15084455; topi<Z3-3767> (male) PMID:15084455
- Topors: Topors<Z4522> (male limited, recessive) PMID:21900273; Topors<f05115> (male limited, recessive) PMID:21900273; Topors<Z1837> (dominant, male limited) PMID:21900273
- tous: tous<MB01614> (spermatogenesis) PMID:34822845
- trem: trem<F9> (cold sensitive); trem<F9> (female) PMID:30615609; trem<F9> PMID:21383963; 1 more
- Trl: Trl<P24> PMID:10353897
- trr: trr<3> (female, germline clone) PMID:30037897; trr<1> (female, germline clone) PMID:30037897
- twe: twe<1> (male) PMID:8126091; twe<1> (female) PMID:8126091; twe<Z0758> (recessive) PMID:10559904
- tws: tws<v158>
- Ubi-p63E: Ubi-p63E<12c> (male limited) PMID:23884444; Ubi-p63E<unspecified> (male limited) PMID:23884444; Ubi-p63E<12c> (cell autonomous, male limited, somatic clone) PMID:23884444
- vib: vib<Z3934> (male, recessive) PMID:15004238
- vilya: vilya<826> (female) PMID:23173088; vilya<826> (female) PMID:30615609
- wam: wam<KO> (adult stage, male) PMID:32387369
- wapl: wapl<Scim> (dominant) PMID:11290718
- wisp: wisp<11-600> (recessive) PMID:10747060; wisp<12-3147> (recessive) PMID:10747060; wisp<14-1299> (recessive) PMID:10747060
- xmas: xmas<p>
- zip: zip<z2097> (male, recessive) PMID:15004238
- Zw10: Zw10<4> PMID:8794856; Zw10<4> PMID:22685323; Zw10<5> PMID:22685323; 2 more
- Zwilch: Zwilch<1229> PMID:12686595
